# Muridae

Organism: Mus musculus
Source: miEAA, MirGeneDB node locus precursor

microRNAs (33):
mmu-mir-1955, mmu-mir-1962, mmu-mir-290a, mmu-mir-291a, mmu-mir-291b, mmu-mir-292a, mmu-mir-293, mmu-mir-294, mmu-mir-298, mmu-mir-3068, mmu-mir-3072, mmu-mir-3075, mmu-mir-3099, mmu-mir-3112, mmu-mir-351, mmu-mir-463, mmu-mir-471, mmu-mir-540, mmu-mir-666, mmu-mir-667, mmu-mir-673, mmu-mir-674, mmu-mir-700, mmu-mir-741, mmu-mir-742,
mmu-mir-743a, mmu-mir-743b, mmu-mir-871, mmu-mir-878, mmu-mir-879, mmu-mir-880, mmu-mir-881, mmu-mir-883a
